Transcription factor: MITF (melanocyte inducing transcription factor)
Species: Homo sapiens
Database: ChEA3 tissue library, prostate
Content: genes co-expressed with the factor in samples of this tissue

Co-expressed genes (300):
RNF115, ZNF826P, SERPINB9, CACHD1, CELF2, L3MBTL4, LIX1L, SCHIP1, DGKG, CCDC162P, PARP6, SGIP1, GALC, CASP10, DLC1, OSBPL9, ZBTB38, ZNF555, RNF216P1, DZIP3, SYDE2, CPM, MX2, HACE1, AKAP19,
GALR1, CCL28, CC2D2A, AP4S1, ANTXR1, RNF125, THADA, MCOLN3, ZNF234, CSF1, ANK2, ROR1, TRABD2A, PDE6A, SPEF2, SHOC1, CCDC30, CEP68, TRAPPC3L, IRAK1BP1, WNT2B, F2RL2, INPP5B, SP100, AC013461.1,
PRDM5, ZNF385D, RBMS2, KLF8, ZYG11A, DHDDS, RNF212, CARD8, EFCAB6, MACROD2, PCDHA4, DMAC2L, HACD4, CYBRD1, C8orf34, FBXO48, PLPP3, NR3C1, RP11-568K15.1, CTD-2554C21.2, SPATA6, GPSM2, AZIN2, APBB2, EYS,
RICTOR, RAVER2, MOK, CACNB4, AK9, SLFN12, TMEM236, RP11-169L17.3, MEIOC, HTR1D, DNAI4, UBXN2A, MITD1, MAGI2, MSRB3, PREX2, KCNC4, OPRD1, CSF2RA, LEPROT, CFLAR, XAF1, ITK, ZFP42, AMY2B,
REEP2, PARP8, RNLS, TNFRSF9, RP11-484L7.2, TMEM106A, ABCA9, SPATA6L, S100PBP, PTBP2, DDHD1, TTC34, RUNX1T1, POU5F2, SHISAL1, ASPA, RP11-386I23.1, ARHGAP15, ADD2, SOS1, ZNF655, RP11-455G16.1, ARL10, AGO3, NEDD4,
C2orf92, MCFD2, SPTBN1, CPLANE1, RYR3, GSTM2, SHC4, KLHL6, DOCK11, RBMS1, NXNL2, CAMK1D, PHTF1, TM2D1, RP11-307A17.2, SCRG1, MBNL1, PAPOLG, VNN3P, DDX60L, PLEKHG4B, TMC2, FGGY, MAS1, CEP126,
WWTR1, CLEC7A, ODF2L, MCM9, BHMT2, ANXA13, RSRP1, MYCBPAP, SCML4, CYTH4, GNAL, RABGAP1L, TRMT9B, FBXO17, ZNF670-ZNF695, LRP12, SLC6A17, RHOH, SLC1A6, ASB4, ZNF233, FPGT-TNNI3K, GBP4, SP140L, FBXO11,
FAM47E, SLC16A4, TEX9, PXYLP1, HELB, MACF1, UBXN10, SLC35D1, CNTNAP1, CRIM1, CCDC127, HEYL, ALPK1, SLFN12L, ANKRD36, OLA1P3, RBMS3, NPTX1, ZNF660, ZEB2, ADCY2, EEIG2, CCDC144A, HPSE, ZBTB35,
FMO5, ABCA6, KCNV1, ST8SIA5, VPS13B, IGFL4, C4BPB, UQCC1, PTPRG, CYB5R4, ZNF37BP, GNB5, AC008072.1, KYNU, ZNF619, RNPC3, ZNF333, ZBTB8B, RCSD1, C1QTNF7, ANKRD44, ATP6V0A2, PRKCA, NUBPL, CD302,
CNN3, ARHGAP28, SYNE1, DENND3, ERVW-1, ADAMTS16, REL, RUFY2, SFXN5, MYOM3, OTUD3, UGGT2, RP11-231P20.2, HERC5, ZNF347, ZNF283, GLI2, ADH4, LCLAT1, HERC4, RP11-9J18.1, PRDM7, SMAD2, CCDC171, PLEKHH2,
TBCK, SANBR, SPATA31G1, CAPS2, USP48, FRK, CFAP74, CCDC122, ATF7IP2, SORT1, CASP8, FRA10AC1, L2HGDH, SEPTIN14, PARD3B, CCDC66, TIGD1, SYTL4, TYW5, BCAS3, ANKRD33B, P3H1, FOXP2, DELEC1, CCDC88A,
TCEANC2, WHAMMP2, PDE4DIP, KCNA7, SERPINA10, RHD, ITGA1, PTH2R, INTU, USP34, AKR1E2, OSMR, RHOQ, PIEZO2, ZNF506, PALMD, PATE4, MIER1, ZSCAN30, TECRL, MCF2L2, STPG1, BCL2L15, TAS2R4, GPR155
